B cell, Blood, Esophageal Squamous Cell Carcinoma
Homo sapiens, CellMarker 2.0

Cell Ontology: CL:0000236
Papers: Integrated single-cell transcriptome analysis reveals heterogeneity of esophageal squamous cell carcinoma microenvironment. Nature communications 2021 (PMID 34921160)
Tissue: Blood
Condition: Esophageal Squamous Cell Carcinoma

Marker genes (5):
- JCHAIN (joining chain of multimeric IgA and IgM): experiment (PMID 34921160)
- IGKC (immunoglobulin kappa constant): experiment (PMID 34921160)
- CD79B (CD79b molecule): experiment (PMID 34921160)
- CD79A (CD79a molecule): experiment (PMID 34921160)
- IGHG3 (immunoglobulin heavy constant gamma 3 (G3m marker)): experiment (PMID 34921160)
